Set: MP_PHOTORECEPTOR_INNER_SEGMENT_DEGENERATION
Species: Mus musculus
Database: MSigDB 2026.2.Mm, Mammalian Phenotype Ontology
Description: retrogressive pathologic change in the photoreceptor region which contains the machinery of the cell (mitochondria, golgi, endoplasmic reticulum, etc) and where opsin molecules are assembled and passed to be part of the outer segment region
Exact source: MP:0008580

Members (15):
Sdccag8, Fscn2, Nmnat1, Clcn3, Bbs10, Asic3, Rs1, Cep290, Prom1, Cnga1, Bbs7, Hsp90aa1, Nphp1, Bbs1, Reep6
